# ZNF544 (zinc finger protein 544)

Organism: Homo sapiens
Source: ChEA3 tissue library, adipose
Content: genes co-expressed with the factor in samples of this tissue

Co-expressed genes (300):
ZNF543, NMNAT1, MOCS3, ZNF124, ZNF283, DNAH14, ZSCAN5A, KPNA6, DNAI4, SLC25A51, SFXN5, ZBTB3, ZNF772, TET1, ZNF773, IRGQ, RRP8, MTAP, MTERF1, SPRYD4, AP5S1, ZNF586, DLEU1, ZNF225, MPI,
DNAJC16, ZNF587B, TTC23, LONP2, DFFA, ADGRV1, MCPH1, PDE12, XPNPEP3, CEP76, ZRANB3, ZNF605, ZNF549, HACD3, SLC60A2, ZNF583, MTFMT, ZNF555, MTPAP, GALK2, ZNF134, RANBP17, KIAA0586, TSEN2, TRUB2,
ZNF808, RPL7L1, NDUFS1, ZNF714, ZKSCAN7, MFAP3, ZNF774, TANGO6, UBE3D, ZNF649, SENP8, BEST1, ZNF573, TOR1AIP2, ZNF81, ZNF490, GPATCH2L, KIAA1958, FERRY3, ZKSCAN5, NME6, SLC28A2, MDM2, ZNF567, ZNF675,
ZNF790, INVS, MRPS30, FBXO22, PCDHGA8, MTOR, ZNF669, MED9, FGGY, EFCAB12, PRORP, CENPL, SRGAP3, ARSG, HEATR3, AK9, FHAD1, DPY19L2P2, COA7, LINC00680, ZNF805, RP11-849H4.2, ELOA, CPT2, MRPS17P1,
ZNF765, XYLB, ZNF701, ZFP82, ZNF674, MCM9, PALB2, ANKRD19P, SMIM8, OPRD1, PNPO, AC156455.2, LRRC57, DNM1P51, UQCRHL, SRD5A1, GATC, DUSP19, APELA, C12orf60, CLPB, TTC21B, MLIP, NUP155, AP3B2,
FAM86DP, TBCCD1, VTI1A, ERCC8, ZNF468, HSPA4L, ZNF79, HAUS2, RP11-308D16.2, DIS3L2, HOMEZ, EYA3, MPHOSPH9, CYP20A1, RDH13, SYDE2, PMM2, TIMM23B, HMBOX1, ZNF35, GNE, DHTKD1, RP11-333E13.4, KLHL11, GXYLT2,
RP11-570L14.1, POFUT3, BCAS4, ZNF17, DFFB, TRMT2B, METTL15, PTCD2, IQANK1, RP11-177B4.1, ZNF724, GUSBP2, ZNF542P, MAP3K13, FRRS1, FOCAD, TSPAN10, NUDT19, RP11-176H8.1, KLHL18, DDX19A, SLC25A52, ZNF417, HSD17B2, PPM1D,
FAM216A, RP11-586D19.1, CYP4F8, ZNF394, ZNF250, FRRS1L, INTS4, HLCS, DHX8, SLC50A1, GOLGA2P11, MTRNR2L1, ZSCAN22, INGX, GMEB1, ZNF19, MTO1, SLC25A53, MTRNR2L8, RP5-1063M23.3, MTRNR2L12, FAM227A, AC016712.1, PTCD3, ZNF626,
ZNF665, KIAA2012, ANAPC1, ALG11, POLR1E, GNB5, TMX2P1, CCDC90B, DESI1, EXOSC2, ZNF708, CDK12, TONSL, USP33, IMPG2, ZNF660, ZNF814, NDUFA9, MRPL30, TGS1, B3GALNT2, NOL10, ZNF233, ERCC6L2, TRHDE,
SLC39A9, ZNF614, TXNL4B, ZNF132, ZNF623, PKNOX1, LMTK2, PCBD2, WDR77, DCTN5, PEX26, TRIM24, MTHFD2L, OTULIN, UBE4A, UTP20, MTRNR2L6, AC007040.11, FAM86C1P, SVOP, ZNF3, CENPBD2P, ZNF347, TTF2, FLVCR2,
LARS1, ZNF785, RP11-286N22.8, DNAL1, NAV3, MCF2L2, CUBN, EAF1, EMC1, CTD-2311M21.2, USP6NL, UNC13B, AMOTL1, POLR1G, HDIP1, RXYLT1, ZNF280C, CCL16, AMMECR1L, URB1, ZNF485, SCO1, STARD7, IL40, NSUN4,
TMPPE, ZNF286A, PRKCE, GABRG3, ZFR2, ZNF611, PRELID2, CPLANE1, AC096949.1, H2BC4, LIMS3, EML6, FER1L5, ZNF737, PSTK, SULT1C2, SELENOI, ECD, GIGYF2, COX18, ZBTB35, OXNAD1, RPL39L, PPEF2, TTI1
